Organism: Escherichia coli K-12
Source: Gene Ontology annotations
Aspect: molecular function
Evidence codes: IBA biological aspect of ancestor; IDA direct assay; IEA electronic annotation

Genes annotated directly (1):
- nadD: enables, IDA PMID:10894752; IDA PMID:16153292; IEA; IBA

GO term: nicotinate-nucleotide adenylyltransferase activity
Catalysis of the reaction: nicotinate beta-D-ribonucleotide + ATP + H+ = deamido-NAD+ + diphosphate.
Identifier: GO:0004515
Synonyms: ATP:nicotinate-nucleotide adenylyltransferase activity
Parent terms: is a adenylyltransferase activity
